Organism: Danio rerio
Source: Alliance of Genome Resources disease annotations
Evidence codes: IEA electronic annotation

Associated genes (2):
- gata1a (GATA binding protein 1a): implicated via orthology, IEA based on GATA1 (Hsa)
- gata1b (GATA binding protein 1b): implicated via orthology, IEA based on GATA1 (Hsa)

Disease: myeloid leukemia associated with Down Syndrome
An acute megakaryocytic leukemia occurring in children with Down syndrome and that has material basis in mutation in the GATA1 gene.
Identifier: DOID:0080798
Synonyms: ACUTE MEGAKARYOBLASTIC LEUKEMIA IN DOWN SYNDROME; megakaryoblastic leukemia of Down syndrome
Parent terms: is a Down syndrome; is a syndrome; is a acute megakaryocytic leukemia
